Organism: Homo sapiens
Source: DSigDB
Evidence: approved drug, ChEMBL activity

Targets (2):
- ALDH1A1 (aldehyde dehydrogenase 1 family member A1): Potency 6309.6 nM
- CYP2C9 (cytochrome P450 family 2 subfamily C member 9): Potency 25.1 nM; AC50 25.12 nM

Compound: dicumarol
